Organism: Homo sapiens
Source: Rat Genome Database disease ontology annotations
Evidence codes: EXP inferred from experiment; IAGP association of genotype and phenotype

Genes annotated directly (1):
- SECISBP2 (SECIS binding protein 2): EXP from CTD PMID:19602558; IAGP from ClinVar; IAGP from OMIM; 2 more

Disease: Abnormal Thyroid Hormone Metabolism 1
Identifier: DOID:9002068
Synonyms: SECISBP2-RELATED DISORDER; THMA1
Parent terms: is a thyroid gland disease
